Organism: Mus musculus
Source: MouseCyc, ConsensusPathDB

Genes (11):
- Pnp (purine-nucleoside phosphorylase)
- Urah (urate (5-hydroxyiso-) hydrolase)
- Uox (urate oxidase)
- Xdh (xanthine dehydrogenase)
- Nt5c2 (5'-nucleotidase, cytosolic II)
- Nt5c1b (5'-nucleotidase, cytosolic IB)
- Impdh2 (inosine monophosphate dehydrogenase 2)
- Pnp2 (purine-nucleoside phosphorylase 2)
- Nt5e (5' nucleotidase, ecto)
- Impdh1 (inosine monophosphate dehydrogenase 1)
- Nt5dc2 (5'-nucleotidase domain containing 2)

Pathway: ureide biosynthesis
